Organism: Caenorhabditis elegans
Source: WormCat

Genes (22):
- eat-16 (RGS domain-containing protein;Regulator of G-protein signaling 7)
- grk-1 (G protein-coupled receptor kinase 1)
- grk-2 (G protein-coupled receptor kinase 2)
- M60.7 (SOCS box domain-containing protein)
- rgs-1 (RGS domain-containing protein;Regulator of G-protein signaling rgs-1)
- rgs-10 (Regulator of G-protein signaling rgs-10)
- rgs-11 (Regulator of G-protein signaling rgs-11)
- rgs-2 (RGS domain-containing protein;Regulator of G-protein signaling rgs-2)
- rgs-3 (RGS domain-containing protein;Regulator of G-protein signaling rgs-3)
- rgs-4 (RGS domain-containing protein)
- rgs-5 (RGS domain-containing protein;Regulator of G-protein signaling rgs-5)
- rgs-6 (Regulator of G-protein signaling rgs-6)
- rgs-7 (C2 domain-containing protein;RGS domain-containing protein;Regulator of G-protein signaling rgs-7)
- rgs-8.1 (RGS domain-containing protein)
- rgs-8.2 (RGS domain-containing protein)
- rgs-9 (Regulator of G-protein signaling rgs-9)
- ric-8 (Chaperone ric-8;Synembryn;Synembryn-A)
- rsbp-1 (Abi_C domain-containing protein)
- snx-13 (PX domain-containing protein;PXA domain-containing protein;Sorting nexin-13)
- snx-27 (Sorting nexin-27)
- snx-3 (Sorting nexin-3)
- T27C5.10 (G-protein coupled receptors family 1 profile domain-containing protein)

Category: Signaling: heteromeric G protein: other
